Organism: Homo sapiens
Source: Enrichr library DisGeNET
Set type: genes associated with a disease
Resource: https://www.disgenet.org

Genes (70):
ALAD, ANO3, APOB, ATXN2, C9orf72, CCDC62, CHM, CTNNA3, CYP2C18, CYP2C19, CYP2C8, CYP2C9, DNAJC13, DRD3, ETM2, EWSR1, FMR1, FUS, GABBR1, GABRA1, GABRA4, GABRE, GABRQ, GABRR1, GABRR2,
GABRR3, GSTP1, HCN1, HIP1R, HNMT, HPGDS, HS1BP3, HTRA2, IGFALS, LINGO1, LINGO2, LINGO4, LRRK2, LRRTM3, LY6E, MAK16, MAPT, MIR3681HG, MTHFR, PITX3, PNO1, PON1, PPP1R15B, PPP2R2B, PRKCD,
PRKN, PTBP1, RBMS3, RTN4R, SCN11A, SCN4A, SCN8A, SLC1A2, SLC6A17, SNCA, SOD1, SORT1, SPCS3, SRRM2, STK32B, STS, TENM4, TREM2, VPS35, XPNPEP3

Gene list: Essential Tremor
